Set: left/right pattern formation
Species: Homo sapiens
Database: Harmonizome dataset GO Biological Process Annotations
Description: The pattern specification process that results in the subdivision of the left/right axis in space to define an area or volume in which specific patterns of cell differentiation will take place or in which cells interpret a specific environment. (Gene Ontology, GO_0060972)
Link: http://amigo.geneontology.org/amigo/term/GO:0060972
Set type: biological process
Association: gene-biological process associations from curated gene annotations
Measurement: association by literature curation

Genes (11):
- CITED2 (Cbp/p300 interacting transactivator with ED-rich tail 2)
- DNAAF1 (dynein axonemal assembly factor 1)
- DPCD (deleted in primary ciliary dyskinesia homolog (mouse))
- FOXJ1 (forkhead box J1)
- IFT122 (intraflagellar transport 122)
- IFT57 (intraflagellar transport 57)
- INVS (inversin)
- MEGF8 (multiple EGF like domains 8)
- NKX2-5 (NK2 homeobox 5)
- NME7 (NME/NM23 family member 7)
- SNAI1 (snail family transcriptional repressor 1)
